Phenotype: Submucous cleft hard palate
Species: Homo sapiens
Database: Human Phenotype Ontology gene annotations
Description: Hard-palate submucous clefts are characterized by bony defects in the midline of the bony palate that are covered by the mucous membrane of the roof of the mouth. It may be possible to detect a submucous cleft hard palate upon palpation as a notch in the bony palate.
Identifier: HP:0000176
Synonyms: Partial thickness cleft hard palate
Parent terms: is a Cleft hard palate; is a Submucous cleft palate

Genes with this phenotype in their diseases (72):
- POMGNT1 (protein O-linked mannose N-acetylglucosaminyltransferase 1 (beta 1,2-)): Walker-Warburg syndrome (ORPHA:899, occasional)
- SET (SET nuclear proto-oncogene): intellectual developmental disorder, autosomal dominant 58 (OMIM:618106, 1/5)
- B4GAT1 (beta-1,4-glucuronyltransferase 1): Walker-Warburg syndrome (ORPHA:899, occasional)
- KAT5 (lysine acetyltransferase 5): neurodevelopmental disorder with dysmorphic facies, sleep disturbance, and brain abnormalities (OMIM:619103, 1/3)
- DGCR2 (DiGeorge syndrome critical region gene 2): velocardiofacial syndrome (OMIM:192430, 15/38)
- DGCR6 (DiGeorge syndrome critical region gene 6): velocardiofacial syndrome (OMIM:192430, 15/38)
- ORC4 (origin recognition complex subunit 4): Ear-patella-short stature syndrome (ORPHA:2554, occasional)
- DAG1 (dystroglycan 1): Walker-Warburg syndrome (ORPHA:899, occasional)
- STAG2 (STAG2 cohesin complex component): Holoprosencephaly 13, X-linked (OMIM:301043, 1/12)
- CDC6 (cell division cycle 6): Ear-patella-short stature syndrome (ORPHA:2554, occasional); Meier-Gorlin syndrome 5 (OMIM:613805, 1/1)
- POMGNT2 (protein O-linked mannose N-acetylglucosaminyltransferase 2 (beta 1,4-)): Walker-Warburg syndrome (ORPHA:899, occasional)
- RNU4ATAC (RNA, U4atac small nuclear): Microcephalic osteodysplastic primordial dwarfism types I and III (ORPHA:2636, frequent)
- CDC45 (cell division cycle 45): Ear-patella-short stature syndrome (ORPHA:2554, occasional)
- AMER1 (APC membrane recruitment protein 1): Osteopathia striata-cranial sclerosis syndrome (ORPHA:2780, frequent)
- CDT1 (chromatin licensing and DNA replication factor 1): Ear-patella-short stature syndrome (ORPHA:2554, occasional)
- ZEB2 (zinc finger E-box binding homeobox 2): Mowat-Wilson syndrome (OMIM:235730)
- TCTN3 (tectonic family member 3): Orofaciodigital syndrome type 4 (ORPHA:2753, frequent)
- SON (SON DNA and RNA binding protein): ZTTK syndrome (OMIM:617140, 1/7)
- RPS23 (ribosomal protein S23): brachycephaly, trichomegaly, and developmental delay (OMIM:617412, 1/2)
- SOX9 (SRY-box transcription factor 9): campomelic dysplasia (OMIM:114290, 1/5)
- HYLS1 (HYLS1 centriolar and ciliogenesis associated): Hydrolethalus (ORPHA:2189, frequent)
- CRPPA (CDP-L-ribitol pyrophosphorylase A): Walker-Warburg syndrome (ORPHA:899, occasional)
- POMT1 (protein O-mannosyltransferase 1): Walker-Warburg syndrome (ORPHA:899, occasional)
- AMMECR1 (AMMECR nuclear protein 1): midface hypoplasia, hearing impairment, elliptocytosis, and nephrocalcinosis (OMIM:300990, 2/2)
- SOX6 (SRY-box transcription factor 6): Tolchin-Le Caignec syndrome (OMIM:618971, 1/19)
- RAD21 (RAD21 cohesin complex component): Cornelia de Lange syndrome 4 (OMIM:614701, 2/5)
- SIAH1 (siah E3 ubiquitin protein ligase 1): Buratti-Harel syndrome (OMIM:619314, 2/5)
- FKTN (fukutin): Walker-Warburg syndrome (ORPHA:899, occasional)
- BRAF (B-Raf proto-oncogene, serine/threonine kinase): cardiofaciocutaneous syndrome 1 (OMIM:115150); Cardiofaciocutaneous syndrome (ORPHA:1340, occasional)
- SIX3 (SIX homeobox 3): holoprosencephaly 2 (OMIM:157170)
- PTDSS1 (phosphatidylserine synthase 1): Lenz-Majewski hyperostotic dysplasia (ORPHA:2658, occasional)
- KIF7 (kinesin family member 7): Hydrolethalus (ORPHA:2189, frequent)
- HS2ST1 (heparan sulfate 2-O-sulfotransferase 1): neurofacioskeletal syndrome with or without renal agenesis (OMIM:619194, 1/4)
- POMK (protein O-mannose kinase): Walker-Warburg syndrome (ORPHA:899, occasional)
- RXYLT1 (ribitol xylosyltransferase 1): Walker-Warburg syndrome (ORPHA:899, occasional)
- ESS2 (ess-2 spliceosome associated protein): velocardiofacial syndrome (OMIM:192430, 15/38)
- CDH11 (cadherin 11): Branchioskeletogenital syndrome (ORPHA:1299, very frequent)
- BICRA (BRD4 interacting chromatin remodeling complex associated protein): Coffin-Siris syndrome 12 (OMIM:619325, 1/12)
- HYAL1 (hyaluronidase 1): mucopolysaccharidosis type 9 (OMIM:601492, 1/1)
- FKRP (fukutin related protein): Walker-Warburg syndrome (ORPHA:899, occasional)
- PRR12 (proline rich 12): neuroocular syndrome 1 (OMIM:619539, 1/3)
- CARS1 (cysteinyl-tRNA synthetase 1): microcephaly, developmental delay, and brittle hair syndrome (OMIM:618891, 1/4)
- TBX1 (T-box transcription factor 1): velocardiofacial syndrome (OMIM:192430, 15/38)
- PIEZO2 (piezo type mechanosensitive ion channel component 2): Gordon syndrome (OMIM:114300); Marden-Walker syndrome (ORPHA:2461, very frequent)
- KAT6B (lysine acetyltransferase 6B): Blepharophimosis-intellectual disability syndrome, SBBYS type (ORPHA:3047, frequent)
- SMAD4 (SMAD family member 4): Myhre syndrome (ORPHA:2588, occasional)
- WBP11 (WW domain binding protein 11): vertebral, cardiac, tracheoesophageal, renal, and limb defects (OMIM:619227, 1/11)
- CTNNB1 (catenin beta 1): Osteopathia striata-cranial sclerosis syndrome (ORPHA:2780, frequent)
- MAP2K2 (mitogen-activated protein kinase kinase 2): cardiofaciocutaneous syndrome 1 (OMIM:115150); Cardiofaciocutaneous syndrome (ORPHA:1340, occasional)
- POMT2 (protein O-mannosyltransferase 2): Walker-Warburg syndrome (ORPHA:899, occasional)
- MAP2K1 (mitogen-activated protein kinase kinase 1): cardiofaciocutaneous syndrome 1 (OMIM:115150); Cardiofaciocutaneous syndrome (ORPHA:1340, occasional)
- ZMPSTE24 (zinc metallopeptidase STE24): Restrictive dermopathy (ORPHA:1662, very frequent); restrictive dermopathy 1 (OMIM:275210)
- PRKAR1B (protein kinase cAMP-dependent type I regulatory subunit beta): Marbach-Schaaf neurodevelopmental syndrome (OMIM:619680, 1/6)
- DGCR8 (DGCR8 microprocessor complex subunit): velocardiofacial syndrome (OMIM:192430, 15/38)
- COL4A1 (collagen type IV alpha 1 chain): Walker-Warburg syndrome (ORPHA:899, occasional)
- LMNA (lamin A/C): Restrictive dermopathy (ORPHA:1662, very frequent)
- LARGE1 (LARGE xylosyl- and glucuronyltransferase 1): Walker-Warburg syndrome (ORPHA:899, occasional)
- KRAS (KRas proto-oncogene, GTPase): cardiofaciocutaneous syndrome 1 (OMIM:115150); Cardiofaciocutaneous syndrome (ORPHA:1340, occasional)
- GDF11 (growth differentiation factor 11): vertebral hypersegmentation and orofacial anomalies (OMIM:619122, 1/6)
- COL2A1 (collagen type II alpha 1 chain): Stickler syndrome type 1 (OMIM:108300, 6/22)
- ORC1 (origin recognition complex subunit 1): Ear-patella-short stature syndrome (ORPHA:2554, occasional)
- FOXP2 (forkhead box P2): Isolated childhood apraxia of speech (ORPHA:209908, very rare)
- BCOR (BCL6 corepressor): microphthalmia, syndromic 2 (OMIM:300166, 2/11); Oculofaciocardiodental syndrome (ORPHA:2712, frequent)
- B3GALNT2 (beta-1,3-N-acetylgalactosaminyltransferase 2): Walker-Warburg syndrome (ORPHA:899, occasional)
- CUL3 (cullin 3): neurodevelopmental disorder with or without autism or seizures (OMIM:619239, 1/3)
- DHCR24 (24-dehydrocholesterol reductase): Desmosterolosis (ORPHA:35107, very frequent)
- ORC6 (origin recognition complex subunit 6): Ear-patella-short stature syndrome (ORPHA:2554, occasional)
- GNPAT (glyceronephosphate O-acyltransferase): rhizomelic chondrodysplasia punctata type 2 (OMIM:222765, 1/1)
- PPP2R5D (protein phosphatase 2 regulatory subunit B'delta): Houge-Janssens syndrome type 1 (ORPHA:457279, very rare)
- SMCHD1 (structural maintenance of chromosomes flexible hinge domain containing 1): Hyposmia-nasal and ocular hypoplasia-hypogonadotropic hypogonadism syndrome (ORPHA:2250, occasional)
- HAAO (3-hydroxyanthranilate 3,4-dioxygenase): vertebral, cardiac, renal, and limb defects syndrome 1 (OMIM:617660, 1/2)
- GMNN (geminin DNA replication inhibitor): Ear-patella-short stature syndrome (ORPHA:2554, occasional)
